Organism: Mus musculus
Source: miEAA, miRWalk GO mature

microRNAs (37):
mmu-miR-219a-5p mmu-miR-31-5p mmu-miR-26a-5p mmu-miR-200c-3p mmu-miR-200b-3p mmu-miR-190a-5p mmu-miR-30e-5p mmu-miR-221-3p mmu-miR-222-3p mmu-miR-24-3p mmu-miR-429-3p mmu-miR-466h-5p mmu-miR-149-5p mmu-miR-7b-5p mmu-miR-297a-5p mmu-miR-324-3p mmu-miR-494-3p mmu-miR-155-5p mmu-miR-340-5p mmu-miR-758-3p mmu-miR-124-3p mmu-miR-223-3p mmu-miR-199b-3p mmu-miR-181a-5p mmu-miR-15a-5p
mmu-miR-9-5p mmu-miR-301b-3p mmu-miR-541-5p mmu-miR-136-5p mmu-let-7b-5p mmu-miR-17-5p mmu-miR-150-5p mmu-miR-19b-3p mmu-miR-375-3p mmu-miR-200a-3p mmu-miR-34b-5p mmu-miR-362-5p

microRNA set: GO0018108 peptidyl tyrosine phosphorylation
